Gene set: PMC7584866-12041 2020 1233 MOESM2 ESM.xlsx-82 Blood Up eQTL-SYMBOL
Species: Homo sapiens
Database: Enrichr library Rummagene signatures
Study: PMC7584866
Set type: gene sets mined from supplementary tables of open-access papers
Resource: https://rummagene.com/

Labelled up (44):
- ACAD9 (acyl-CoA dehydrogenase family member 9)
- AKAP9 (A-kinase anchoring protein 9)
- ATF5 (activating transcription factor 5)
- BAG6 (BAG cochaperone 6)
- BRD4 (bromodomain containing 4)
- BRF1 (BRF1 general transcription factor IIIB subunit)
- COMT (catechol-O-methyltransferase)
- CRTC3 (CREB regulated transcription coactivator 3)
- CYB5B (cytochrome b5 type B)
- DPY19L1 (dpy-19 like C-mannosyltransferase 1)
- EMC1 (ER membrane protein complex subunit 1)
- ENO1 (enolase 1)
- ERMP1 (endoplasmic reticulum metallopeptidase 1)
- GCC2 (GRIP and coiled-coil domain containing 2)
- GDF15 (growth differentiation factor 15)
- GLA (galactosidase alpha)
- HYOU1 (hypoxia up-regulated 1)
- INTS4 (integrator complex subunit 4)
- JAKMIP1 (janus kinase and microtubule interacting protein 1)
- MDN1 (midasin AAA ATPase 1)
- NPC2 (NPC intracellular cholesterol transporter 2)
- NUP210 (nucleoporin 210)
- NUP58 (nucleoporin 58)
- NUP98 (nucleoporin 98 and 96 precursor)
- PABPC4 (poly(A) binding protein cytoplasmic 4)
- PCNT (pericentrin)
- POLA2 (DNA polymerase alpha 2, accessory subunit)
- PPIA (peptidylprolyl isomerase A)
- RAP1GDS1 (Rap1 GTPase-GDP dissociation stimulator 1)
- RBM28 (RNA binding motif protein 28)
- RRP9 (ribosomal RNA processing 9, U3 small nucleolar RNA binding protein)
- SFTPD (surfactant protein D)
- SIGMAR1 (sigma receptor chaperone 1)
- SLC25A21 (solute carrier family 25 member 21)
- SRP72 (signal recognition particle 72)
- TBCB (tubulin folding cofactor B)
- TIMM10 (translocase of inner mitochondrial membrane 10)
- TPSAB1 (tryptase alpha/beta 1)
- TPSB2 (tryptase beta 2)
- TRMT1 (tRNA methyltransferase 1)
- UBAP2L (ubiquitin associated protein 2 like)
- VKORC1 (vitamin K epoxide reductase complex subunit 1)
- VPS11 (VPS11 core subunit of CORVET and HOPS complexes)
- ZC3H18 (zinc finger CCCH-type containing 18)
